Organism: Homo sapiens
Source: Harmonizome dataset JASPAR Predicted Transcription Factor Targets
Set type: transcription factor
Association: target gene-transcription factor associations predicted using known transcription factor binding site motifs
Measurement: association by computational motif search

Genes (46):
- ANKRA2 (ankyrin repeat family A member 2)
- ARHGAP28 (Rho GTPase activating protein 28)
- ATP6V1G2-DDX39B (ATP6V1G2-DDX39B readthrough (NMD candidate))
- BRD2 (bromodomain containing 2)
- CSN1S2AP (casein alpha s2 like A, pseudogene)
- CYP21A2 (cytochrome P450 family 21 subfamily A member 2)
- DDX39B (DExD-box helicase 39B)
- EHMT2 (euchromatic histone lysine methyltransferase 2)
- FCGR1BP (Fc gamma receptor Ib, pseudogene)
- FLOT1 (flotillin 1)
- GMEB1 (glucocorticoid modulatory element binding protein 1)
- GNL1 (G protein nucleolar 1)
- GPC4 (glypican 4)
- GPHRB (golgi pH regulator B)
- GTPBP6 (GTP binding protein 6)
- HCG26 (HLA complex group 26)
- HCP5 (HLA complex P5)
- HLA-E (major histocompatibility complex, class I, E)
- LINC00685 (long independently transcribed non-coding RNA 685)
- LOC401242
- LSM2 (LSM2 homolog, U6 small nuclear RNA and mRNA degradation associated)
- LYN (LYN proto-oncogene, Src family tyrosine kinase)
- MCRS1 (microspherule protein 1)
- MILR1 (mast cell immunoglobulin like receptor 1)
- MIR3648-1 (microRNA 3648-1)
- MIR3687-1
- NBPF14 (NBPF member 14)
- NEU1 (neuraminidase 1)
- PRRC2A (proline rich coiled-coil 2A)
- PRY (PTPN13 like Y-linked)
- PRY2 (PTPN13 like Y-linked 2)
- REXO1L1P (REXO1 like 1, pseudogene)
- REXO1L2P (REXO1 like 2, pseudogene)
- RFLNB (refilin B)
- RNF39 (ring finger protein 39)
- SLC25A26 (solute carrier family 25 member 26)
- TCF19 (transcription factor 19)
- TNF (tumor necrosis factor)
- TNXB (tenascin XB)
- TRIM26 (tripartite motif containing 26)
- TRIM40 (tripartite motif containing 40)
- UGT2B11 (UDP glucuronosyltransferase family 2 member B11)
- UGT2B28 (UDP glucuronosyltransferase family 2 member B28)
- VARS1 (valyl-tRNA synthetase 1)
- WASHC2A (WASH complex subunit 2A)
- ZFP57 (ZFP57 zinc finger protein)

Gene set: PBX1
pre-B-cell leukemia homeobox 1. This gene encodes a nuclear protein that belongs to the PBX homeobox family of transcriptional factors. Studies in mice suggest that this gene may be involved in the regulation of osteogenesis, and required for skeletal patterning and programming. A chromosomal translocation, t(1;19) involving this gene and TCF3/E2A gene, is associated with pre-B-cell acute lymphoblastic leukemia. The resulting fusion protein, in which the DNA binding domain of E2A is replaced by the DNA binding domain of this protein, transforms cells by constitutively activating transcription of genes regulated by the PBX protein family. Alternatively spliced transcript variants encoding different isoforms have been found for this gene. [provided by RefSeq, Mar 2011] (NCBI Entrez Gene Database, 5087)
Link: http://www.ncbi.nlm.nih.gov/gene/5087
